Organism: Mus musculus
Source: miEAA, miRWalk Diseases mature

microRNAs (6):
mmu-miR-100-3p, mmu-miR-100-5p, mmu-miR-15a-5p, mmu-miR-320-3p, mmu-miR-494-3p, mmu-miR-497a-5p

microRNA set: Ischemia
